# Isolated Microphthalmia with Coloboma 3

Organism: Homo sapiens
Source: Rat Genome Database disease ontology annotations
Evidence codes: EXP inferred from experiment; IAGP association of genotype and phenotype

Genes annotated directly (1):
- VSX2 (visual system homeobox 2): EXP from CTD; IAGP from ClinVar; IAGP from OMIM; 3 more

Identifier: DOID:9005041
Synonyms: MCOPCB3; Microphthalmia, Colobomatous, Isolated 3
Parent terms: is a Isolated Microphthalmia with Coloboma
